Organism: Homo sapiens
Source: Enrichr library Orphanet Augmented 2021
Set type: genes associated with a disease
Resource: http://www.orphadata.org/

Genes (101):
- ANKRD44 (ankyrin repeat domain 44)
- APBB1IP (amyloid beta precursor protein binding family B member 1 interacting protein)
- ARHGAP15 (Rho GTPase activating protein 15)
- B2M (beta-2-microglobulin)
- BIN2 (bridging integrator 2)
- BTLA (B and T lymphocyte associated)
- BTN3A1 (butyrophilin subfamily 3 member A1)
- CARINH (colitis associated IRF1 antisense regulator of intestinal homeostasis)
- CASP1 (caspase 1)
- CD2 (CD2 molecule)
- CD226 (CD226 molecule)
- CD28 (CD28 molecule)
- CD40LG (CD40 ligand)
- CD48 (CD48 molecule)
- CD5 (CD5 molecule)
- CD53 (CD53 molecule)
- CD6 (CD6 molecule)
- CD69 (CD69 molecule)
- CD84 (CD84 molecule)
- CFLAR (CASP8 and FADD like apoptosis regulator)
- CLEC2D (C-type lectin domain family 2 member D)
- CNOT6L (CCR4-NOT transcription complex subunit 6 like)
- CREBRF (CREB3 regulatory factor)
- CTSS (cathepsin S)
- CYLD (CYLD lysine 63 deubiquitinase)
- CYTH1 (cytohesin 1)
- CYTH4 (cytohesin 4)
- CYTIP (cytohesin 1 interacting protein)
- DOCK10 (dedicator of cytokinesis 10)
- EVI2A (ecotropic viral integration site 2A)
- EVI2B (ecotropic viral integration site 2B)
- GBP4 (guanylate binding protein 4)
- GBP5 (guanylate binding protein 5)
- GIMAP1 (GTPase, IMAP family member 1)
- GIMAP2 (GTPase, IMAP family member 2)
- GIMAP4 (GTPase, IMAP family member 4)
- GIMAP5 (GTPase, IMAP family member 5)
- GIMAP6 (GTPase, IMAP family member 6)
- GIMAP7 (GTPase, IMAP family member 7)
- GIMAP8 (GTPase, IMAP family member 8)
- GPR171 (G protein-coupled receptor 171)
- GPR174 (G protein-coupled receptor 174)
- GPR18 (G protein-coupled receptor 18)
- GPR183 (G protein-coupled receptor 183)
- GPR65 (G protein-coupled receptor 65)
- GVINP1 (GTPase, very large interferon inducible pseudogene 1)
- HCLS1 (hematopoietic cell-specific Lyn substrate 1)
- HECA (HECA ribonucleoprotein granule regulator)
- ICOS (inducible T cell costimulator)
- IL10RA (interleukin 10 receptor subunit alpha)
- IL12RB1 (interleukin 12 receptor subunit beta 1)
- IL16 (interleukin 16)
- IL7R (interleukin 7 receptor)
- IPCEF1 (interaction protein for cytohesin exchange factors 1)
- IRAG2 (inositol 1,4,5-triphosphate receptor associated 2)
- ITGAL (integrin subunit alpha L)
- ITK (IL2 inducible T cell kinase)
- ITSN2 (intersectin 2)
- JAML (junction adhesion molecule like)
- KCNA3 (potassium voltage-gated channel subfamily A member 3)
- LCP2 (lymphocyte cytosolic protein 2)
- LSP1 (lymphocyte specific protein 1)
- LY9 (lymphocyte antigen 9)
- LYST (lysosomal trafficking regulator)
- N4BP2L1 (NEDD4 binding protein 2 like 1)
- NLRC3 (NLR family CARD domain containing 3)
- NLRC5 (NLR family CARD domain containing 5)
- P2RY10 (P2Y receptor family member 10)
- PATL2 (PAT1 homolog 2)
- PIK3IP1 (phosphoinositide-3-kinase interacting protein 1)
- PLEK (pleckstrin)
- PTPN22 (protein tyrosine phosphatase non-receptor type 22)
- PTPRC (protein tyrosine phosphatase receptor type C)
- PYHIN1 (pyrin and HIN domain family member 1)
- RASSF5 (Ras association domain family member 5)
- RIPOR2 (RHO family interacting cell polarization regulator 2)
- SAMD9L (sterile alpha motif domain containing 9 like)
- SASH3 (SAM and SH3 domain containing 3)
- SELL (selectin L)
- SELPLG (selectin P ligand)
- SLA (Src like adaptor)
- SLAMF1 (signaling lymphocytic activation molecule family member 1)
- SLAMF6 (SLAM family member 6)
- SLFN12L (schlafen family member 12 like)
- SNRK (SNF related kinase)
- SNX20 (sorting nexin 20)
- SP140 (SP140 nuclear body protein)
- STAT4 (signal transducer and activator of transcription 4)
- STK17B (serine/threonine kinase 17b)
- TAGAP (T cell activation RhoGTPase activating protein)
- THEMIS (thymocyte selection associated)
- TLR1 (toll like receptor 1)
- TMEM71 (transmembrane protein 71)
- TNFSF8 (TNF superfamily member 8)
- TOMM20P2 (TOMM20 pseudogene 2)
- TRAC (T cell receptor alpha constant)
- TRAF3IP3 (TRAF3 interacting protein 3)
- TRAT1 (T cell receptor associated transmembrane adaptor 1)
- TRIM22 (tripartite motif containing 22)
- VNN2 (vanin 2)
- ZNF831 (zinc finger protein 831)

Gene list: Familial cylindromatosis ORPHA:211
